CDK16 (Homo sapiens): relations recorded in curated interaction databases

CDK16 interacts with AFDN (IntAct/BioGRID) [PMID 27173435]; AGAP1 (IntAct/BioGRID) [PMID 27173435]; ANKRD34A (IntAct/BioGRID) [PMID 27173435]; APP (BioGRID) [PMID 21832049]; APPBP2 (IntAct/BioGRID) [PMID 25416956]; ARF6 (BioGRID) [PMID 34079125]; ARHGAP21 (IntAct/BioGRID) [PMID 32203420]; ATRIP (IntAct/BioGRID) [PMID 25416956]; BAG6 (IntAct/HPRD) [PMID 16169070]; BRCA1 (BioGRID) [PMID 9738006, 22990118, 25184681, 26186194, 33961781]; C11orf52 (BioGRID) [PMID 34079125]; CAMSAP2 (IntAct/BioGRID) [PMID 27173435]; CBY1 (IntAct/BioGRID) [PMID 27173435]; CCND3 (IntAct/BioGRID) [PMID 32296183]; CCNI (IntAct) [PMID 22184064]; CCNK (IntAct) [PMID 22184064]; CCNY (IntAct/BioGRID) [PMID 22184064, 28514442, 32707033, 33961781]; CCNYL1 (IntAct/BioGRID) [PMID 22184064, 25852190, 26186194, 26496610, 28514442, 32707033 and 1 more]; CD2 (BIND) [PMID 12426371]; CD2BP2 (BIND) [PMID 12426371]; CDC25B (IntAct/BioGRID) [PMID 27173435]; CDK17 (IntAct/BioGRID) [PMID 26186194, 28514442, 33961781]; CDK18 (BioGRID) [PMID 26186194, 28514442, 33961781]; CDK2 (IntAct/BioGRID) [PMID 26496610, 33961781]; CDK5 (IntAct/BioGRID/HPRD) [PMID 12084709, 32707033].
CDK16 interacts with CDK5R1 (BioGRID/HPRD) [PMID 12084709]; CDK8 (IntAct/BioGRID) [PMID 26186194, 28514442, 33961781]; CDKN1B (IntAct/BioGRID) [PMID 33961781, 34591612]; CFAP20DC (IntAct) [PMID 22184064]; CGN (IntAct/BioGRID) [PMID 27173435]; CILK1 (IntAct/BioGRID) [PMID 26186194, 28514442, 33961781]; CSNK2A1 (IntAct/BioGRID) [PMID 28514442]; CSNK2A2 (IntAct/BioGRID) [PMID 23602568, 28514442]; CSNK2B (IntAct/BioGRID) [PMID 23602568, 32707033]; CUL3 (BioGRID) [PMID 35563538]; CYP2C18 (BioGRID) [PMID 33961781]; DCLK1 (IntAct/BioGRID) [PMID 27173435]; DENND1A (IntAct/BioGRID) [PMID 27173435]; DENND4C (IntAct/BioGRID) [PMID 27173435]; DEPDC1B (IntAct/BioGRID) [PMID 27173435]; EDC3 (IntAct/BioGRID) [PMID 27173435]; EIF4E2 (IntAct/BioGRID) [PMID 27173435]; FAM110A (IntAct/BioGRID) [PMID 27173435]; FAM110B (IntAct/BioGRID) [PMID 27173435]; FAM53C (IntAct/BioGRID) [PMID 27173435]; FBXO8 (IntAct) [PMID 22184064]; FGFR1 (IntAct/BioGRID) [PMID 35384245]; GAB2 (IntAct/BioGRID) [PMID 27173435]; GIGYF1 (IntAct/BioGRID) [PMID 27173435]; GTF2F1 (IntAct/BioGRID) [PMID 28514442].
CDK16 interacts with HDAC4 (IntAct/BioGRID) [PMID 27173435]; HEXIM1 (BioGRID) [PMID 29845934]; INPPL1 (BioGRID) [PMID 33961781]; IRF2BP1 (BioGRID) [PMID 35831314]; ISG20L2 (IntAct/BioGRID) [PMID 26496610]; KATNAL1 (IntAct) [PMID 26929214]; KATNAL2 (IntAct) [PMID 26929214]; KCTD3 (IntAct/BioGRID) [PMID 27173435]; KIF13B (IntAct/BioGRID) [PMID 27173435]; KIF14 (BioGRID) [PMID 31586073]; KIF1C (IntAct/BioGRID) [PMID 27173435]; KRAS (IntAct/BioGRID) [PMID 30194290, 34079125]; KRT10-AS1 (IntAct) [PMID 22184064]; KSR1 (IntAct/BioGRID) [PMID 27173435]; LAMP1 (BioGRID) [PMID 34079125]; LAMP3 (BioGRID) [PMID 34079125]; LAMTOR1 (BioGRID) [PMID 34079125]; LARP7 (BioGRID) [PMID 29845934]; LIMA1 (IntAct/BioGRID) [PMID 27173435]; LMNA (BioGRID) [PMID 22412018]; LRFN1 (IntAct/BioGRID) [PMID 27173435]; LYN (BioGRID) [PMID 34079125]; MAGI1 (IntAct/BioGRID) [PMID 27173435]; MAP3K21 (IntAct/BioGRID) [PMID 27173435]; MAPKAP1 (IntAct/BioGRID) [PMID 27173435].
CDK16 interacts with MARCKS (BioGRID) [PMID 34079125]; MAST3 (IntAct/BioGRID) [PMID 27173435]; MAX (BIND) [PMID 12808131]; MCMBP (IntAct/BioGRID) [PMID 28514442, 33961781]; MELK (IntAct/BioGRID) [PMID 27173435]; MIF4GD (IntAct) [PMID 22184064]; MYC (BIND) [PMID 12808131]; MYLK2 (IntAct/BioGRID) [PMID 32707033]; NADK (IntAct/BioGRID) [PMID 27173435]; NF1 (IntAct/BioGRID) [PMID 27173435]; NRAS (IntAct/BioGRID) [PMID 30194290]; NUP54 (IntAct/BioGRID) [PMID 28514442, 33961781]; PHLDB2 (IntAct/BioGRID) [PMID 27173435]; PJA1 (BioGRID) [PMID 21461837]; PKM (IntAct/BioGRID) [PMID 25852190]; PLEKHA4 (BioGRID) [PMID 31091453]; PLEKHA5 (IntAct/BioGRID) [PMID 27173435]; PLEKHA7 (IntAct/BioGRID) [PMID 27173435]; PPM1H (IntAct/BioGRID) [PMID 27173435]; PPP2CB (IntAct/BioGRID) [PMID 23602568]; PPP2R2A (IntAct/BioGRID) [PMID 23602568]; PPP2R2D (BioGRID) [PMID 26186194, 33961781]; PRKACA (HPRD) [PMID 12154078]; PRKN (BioGRID) [PMID 35256949]; PTS (IntAct) [PMID 22184064].
CDK16 interacts with RAB11A (BioGRID) [PMID 34079125]; RAB2A (BioGRID) [PMID 34079125]; RAB35 (BioGRID) [PMID 34079125]; RAB3IP (IntAct/BioGRID) [PMID 27173435]; RASAL2 (IntAct/BioGRID) [PMID 27173435]; RC3H2 (BioGRID) [PMID 33961781]; RHOB (BioGRID) [PMID 34079125]; RHOH (BioGRID) [PMID 31871319]; RTKN (IntAct/BioGRID) [PMID 27173435]; S100A10 (BioGRID) [PMID 9197417]; SCLT1 (IntAct/BioGRID) [PMID 26638075]; SEC23A (IntAct/HPRD) [PMID 16091426]; SEC24D (IntAct) [PMID 16091426]; SFN (IntAct) [PMID 36931259]; SH3BP4 (IntAct/BioGRID) [PMID 27173435]; SH3KBP1 (BioGRID) [PMID 19531213]; SH3PXD2A (IntAct/BioGRID) [PMID 27173435]; SIPA1L1 (IntAct/BioGRID) [PMID 27173435]; SIRPA (BioGRID) [PMID 19299420]; SNX27 (BioGRID) [PMID 26186194, 33961781]; SPDYA (IntAct) [PMID 22184064]; SPDYE4 (IntAct) [PMID 35016035]; SRGAP2 (IntAct/BioGRID) [PMID 27173435]; SRSF12 (IntAct/BioGRID) [PMID 27173435]; SUGT1 (IntAct/BioGRID) [PMID 32707033].
CDK16 interacts with SYDE1 (IntAct/BioGRID) [PMID 27173435]; TAF1 (BIND) [PMID 12808131]; TBC1D25 (IntAct/BioGRID) [PMID 27173435]; TESK2 (IntAct/BioGRID) [PMID 27173435]; TIAM1 (IntAct/BioGRID) [PMID 27173435]; TXNL4A (BIND); UAP1 (IntAct) [PMID 22184064]; USP21 (IntAct/BioGRID) [PMID 27173435]; XPO1 (BioGRID) [PMID 26673895]; YWHAB (IntAct/BioGRID) [PMID 24255178, 32707033, 35271311]; YWHAE (IntAct/BioGRID/HPRD) [PMID 12154078, 25852190, 32707033, 35271311, 36931259]; YWHAG (IntAct/BioGRID/HPRD) [PMID 12154078, 17353931, 32707033, 35271311, 36931259]; YWHAH (IntAct/BioGRID/HPRD) [PMID 9197417, 9799109, 32707033, 35271311, 36931259]; YWHAQ (IntAct/BioGRID) [PMID 9197417, 32707033]; YWHAZ (IntAct/BioGRID/HPRD) [PMID 9197417, 12154078, 25852190, 35271311]; ZBTB14 (IntAct/BioGRID) [PMID 25416956, 32296183]; ZBTB21 (IntAct/BioGRID) [PMID 27173435]; ZNF638 (IntAct/BioGRID) [PMID 27173435]; ZYX (BioGRID) [PMID 34079125].
CDK16 is in a complex with CCNY (IntAct) [PMID 14681455, 19524571, 32098961].